# succinate-CoA ligase (GDP-forming) activity

Organism: Pseudomonas aeruginosa PAO1
Source: Gene Ontology annotations
Aspect: molecular function
Evidence codes: EXP inferred from experiment; IBA biological aspect of ancestor; IEA electronic annotation

Catalysis of the reaction: GTP + succinate + CoA = GDP + succinyl-CoA + phosphate.

Genes annotated directly (2):
- sucC (succinyl-CoA ligase subunit beta): enables, EXP PMID:10671455; IEA
- sucD (succinyl-CoA ligase subunit alpha): enables, EXP PMID:10671455; IBA; IEA

Identifier: GO:0004776
Parent terms: is a succinate-CoA ligase activity
